Organism: Canis lupus familiaris
Source: Gene Ontology annotations
Aspect: biological process
Evidence codes: IBA biological aspect of ancestor; IEA electronic annotation

Genes annotated directly (1):
- VEGFA: involved in, IEA; IBA

Genes annotated directly: involved in, IEA (8):
- NRP1 (neuropilin 1)
- FLT4 (fms related receptor tyrosine kinase 4)
- FLT1 (fms related receptor tyrosine kinase 1)
- NUS1 (NUS1 dehydrodolichyl diphosphate synthase subunit)
- KDR (kinase insert domain receptor)
- NRP2 (neuropilin 2)
- PIK3CD (phosphatidylinositol-4,5-bisphosphate 3-kinase catalytic subunit delta)
- RELA (RELA proto-oncogene, NF-kB subunit)

Genes annotated directly: involved in, IBA; IEA (4):
PGF, VEGFB, VEGFC, VEGFD

Further genes annotated to more specific terms (2):
PDGFRA, PDGFRB

GO term: vascular endothelial growth factor signaling pathway
The series of molecular signals initiated by vascular endothelial growth factor (VEGF) binding its receptor on the surface of the target cell, and ending with the regulation of a downstream cellular process, e.g. transcription.
Identifier: GO:0038084
Synonyms: vascular endothelial growth factor signalling pathway; VEGF signaling; VEGF-activated signaling pathway
Parent terms: is a cell surface receptor protein tyrosine kinase signaling pathway; part of cellular response to vascular endothelial growth factor stimulus
Child terms with annotated genes: VEGF-activated platelet-derived growth factor receptor signaling pathway (3)
